TG(20:4(5Z,8Z,11Z,14Z)/18:3(6Z,9Z,12Z)/18:3(9Z,12Z,15Z))
Homo sapiens, Harmonizome dataset HMDB Metabolites of Enzymes

Link: http://www.hmdb.ca/metabolites/HMDB54192
Set type: metabolite
Association: protein-metabolite associations by manual literature curation
Measurement: association by literature curation

Genes (34):
APOA1, CPT1B, MGLL, CPT1A, SLC27A1, APOB, PNLIPRP1, LIPC, PLB1, APOA4, CD36, APOA5, PNPLA3, LIPA, DGAT2, MOGAT2, CEL, DGAT1, PNLIP, APOE, MTTP, PNLIPRP2, APOC3, CPT2, P4HB,
CES1, MOGAT1, MOGAT3, LIPF, LPL, PNPLA4, LIPE, CETP, LIPG
